X-linked reticulate pigmentary disorder
Xenopus tropicalis, Alliance of Genome Resources disease annotations

A pigmentation disease characterized by early onset of recurrent respiratory infections, failure to thrive resulting from inflammatory gastroenteritis or colitis, and reticular pigmentation abnormalities of the skin in hemizygous males and only pigmentary abnormalities along the lines of Blaschko in heterozygous females that has material basis in mutation in the POLA1 gene on chromosome Xp22.1-p21.3.

Identifier: DOID:0111834
Synonyms: familial cutaneous amyloidosis; Partington disease; PDR; Pigmentary disorder, reticulate, with systemic manifestations, X-linked; reticulate pigmentary disorder with systemic manifestations; X-linked reticulate pigmentary disorder with systemic manifestations
Parent terms: is a X-linked monogenic disease; is a pigmentation disease; is a Familial Amyloidosis; is a Genetic Skin Diseases
Evidence codes: IEA electronic annotation

Associated genes (1):
- pola1 (polymerase (DNA directed), alpha 1, catalytic subunit): implicated via orthology, IEA based on POLA1 (Hsa)
